Pre-tubular aggregate cell, Embryonic Kidney
Homo sapiens, CellMarker 2.0

Papers: Generation of Human PSC-Derived Kidney Organoids with Patterned Nephron Segments and a De Novo Vascular Network. Cell stem cell 2019 (PMID 31303547)
Tissue: Embryonic Kidney
Condition: normal

Marker genes (2):
- PAX8 (paired box 8): experiment (PMID 31303547)
- LHX1 (LIM homeobox 1): experiment (PMID 31303547)
